GO term: positive regulation of transcription by RNA polymerase I
Species: Homo sapiens
Database: Gene Ontology annotations
Description: Any process that activates or increases the frequency, rate or extent of transcription mediated by RNA polymerase I.
Identifier: GO:0045943
Synonyms: positive regulation of transcription from Pol I promoter; positive regulation of transcription from RNA polymerase I promoter; up regulation of transcription from RNA polymerase I promoter; up-regulation of transcription from RNA polymerase I promoter; upregulation of transcription from RNA polymerase I promoter
Parent terms: is a regulation of transcription by RNA polymerase I; is a positive regulation of DNA-templated transcription
Regulates: positively regulates transcription by RNA polymerase I
Child terms with annotated genes: positive regulation of transcription of nucleolar large rRNA by RNA polymerase I (11)
Aspect: biological process
Evidence codes: IBA biological aspect of ancestor; IDA direct assay; IEA electronic annotation; IMP mutant phenotype; ISS sequence or structural similarity; NAS non-traceable author statement

Genes annotated directly (26):
- ERCC6 (ERCC excision repair 6, chromatin remodeling factor): involved in, NAS PMID:23555303
- MYBBP1A (MYB binding protein 1a): involved in, NAS PMID:23555303
- ATF4 (activating transcription factor 4): involved in, IMP (has input HSPA5; happens during cellular response to glucose starvation; happens during cellular response to glucose starvation; has input IL6; happens during cellular response to glucose starvation) PMID:22915762
- PHF8 (PHD finger protein 8): involved in, IDA PMID:20208542
- BAZ1B (bromodomain adjacent to zinc finger domain 1B): involved in, NAS PMID:23555303
- UBTFL1 (upstream binding transcription factor like 1): involved in, IBA
- UBTFL6 (UBTF like 6 (pseudogene)): involved in, IBA
- CARM1 (coactivator associated arginine methyltransferase 1): involved in, IDA PMID:15471871
- SF3B1 (splicing factor 3b subunit 1): involved in, NAS PMID:23555303
- WDR75 (WD repeat domain 75): involved in, IMP PMID:17699751; IEA; IBA
- MYO1C (myosin IC): involved in, NAS PMID:23555303
- UTP15 (UTP15 small subunit processome component): involved in, IMP PMID:17699751; IBA
- DDX21 (DExD-box helicase 21): involved in, NAS PMID:23555303
- UBTF (upstream binding transcription factor): involved in, ISS; IBA
- LYAR (Ly1 antibody reactive): involved in, IDA PMID:31504794
- SIRT7 (sirtuin 7): involved in, IDA PMID:30540930
- RASL11A (RAS like family 11 member A): involved in, ISS; IEA
- HEATR1 (HEAT repeat containing 1): involved in, IMP PMID:17699751; IBA
- ACTR6 (actin related protein 6): involved in, ISS
- DEK (DEK proto-oncogene): involved in, NAS PMID:23555303
- DHX33 (DEAH-box helicase 33): involved in, IDA PMID:21930779; IBA; IEA
- BNC1 (basonuclin zinc finger protein 1): involved in, IDA PMID:11152639
- ERBB2 (erb-b2 receptor tyrosine kinase 2): involved in, IMP PMID:21555369
- WDR43 (WD repeat domain 43): involved in, IMP PMID:17699751
- SMARCA5 (SNF2 related chromatin remodeling ATPase 5): involved in, NAS PMID:23555303
- EIF2AK3 (eukaryotic translation initiation factor 2 alpha kinase 3): involved in, IMP (has input FGF2; happens during cellular response to glucose starvation; has input IL6; happens during cellular response to glucose starvation) PMID:22915762

Complexes and other annotated entities (1):
- B-WICH chromatin remodelling complex: involved in, NAS PMID:23555303

Further genes annotated to more specific terms (10):
- DDX11 (DEAD/H-box helicase 11)
- IPPK (inositol-pentakisphosphate 2-kinase)
- MARS1 (methionyl-tRNA synthetase 1)
- MTOR (mechanistic target of rapamycin kinase)
- NOL11 (nucleolar protein 11)
- NUCLEOLIN (nucleolin multifunctional protein)
- PIH1D1 (PIH1 domain containing 1)
- PWP1 (PWP1 homolog, endonuclein)
- SMARCA4 (SWI/SNF related BAF chromatin remodeling complex subunit ATPase 4)
- SMARCB1 (SWI/SNF related BAF chromatin remodeling complex subunit B1)
